Organism: Homo sapiens
Source: ChEA3 tissue library, endocrine glands
Content: genes co-expressed with the factor in samples of this tissue

Co-expressed genes (300):
COPA GPR107 ZNF132 PDIK1L ATP9A KIF13A ERLIN2 PTPN21 LRRC1 SND1 TCF20 RYK PIK3R4 PALS1 ALDH18A1 ATP8B1 TOP2B LRP11 NBR1 NT5C2 PTPRJ CMTM4 ZNF740 DDX31 APMAP
CUX1 ZDHHC5 SPTAN1 ARHGEF34P ZFYVE9 CTNND1 ARHGEF5 CTC-493P15.2 ZFP62 RORC GTF2I SH3BGRL2 TRAK1 RNF38 STIM1 XRCC5 DLG1 AC012358.4 PIK3CB ZDHHC2 KDM3B GTF3C1 CTAGE4 ZNF311 ZNF84
ANKS6 NONOP2 GPD2 SETD3 TSHR AAGAB ANXA9 NFXL1 GLIS3 ZMYND11 PJA2 GOLGB1 LRIG3 FAM168A LCA5 MYO5B SUN1 TPR ISY1-RAB43 FAM8A1 CABIN1 FBXO34 TMED10 PRKCI SPIN1
TOMM20 ZNF41 NR3C2 TMEM248 CELSR2 RRBP1 MARF1 TIFA GRHL2 EXOC4 ARHGEF12 PLPP3 PHF2 CEP70 EIF4E3 XXBAC-B562F10.11 CDH1 GORASP1 CDC50B PCM1 HIRA TPD52 ITPR3 EEF1A1 PTPN13
CTNNA1 CDR2 WWC2 SLC4A4 AF186192.5 SP3 CDK14 DCAF8 SCARB2 FHDC1 SLC11A2 MAGI1 RTN3 DOCK1 IL13RA1 AFDN TASP1 ST6GAL2 TGOLN2 F11R CALR KDM4C MTMR7 SETX C6orf89
ACVR1 MTR PDIA3 PDCD6IP PTK7 LRP6 AK2 MAP10 OCLN HDLBP AC026348.1 RBFOX2 ZDHHC23 PPP4R1 GFPT1 KMT5A NTRK2 TP53BP1 VEGFC ITSN2 PKP4 B3GLCT TMTC2 CCDC187 CTBP2
STOX1 AC009237.11 ATP8A1 FSCN2 MATR3 PCDHGB3 FNBP1L UBTF RANBP2 STT3B ZBTB4 COL4A5 EXOC7 PUM2 CDS1 TRRAP MYO5C DNASE2 ERBB2 HOOK1 JADE1 SORT1 FBXL3 FMR1 OR10AD1
HSD17B4 TDRD5 SYNCRIP CELSR1 DMXL1 UTP14C CROT CDKL2 PDS5A PABPC4L ZBTB33 TMBIM1 RPN1 CLIP4 POLR2M H2AZ2 RABGAP1 MAOA NEBL WDR88 HEG1 RUSF1 PRPF6 PPIC HNRNPLL
ACTR8 NPHP4 EIF4H B3GNT9 WAPL ZNF17 KRTAP5-11 SHMT1 LRBA DDX42 MTCH1 SLC44A1 IQGAP1 TXNDC11 LUC7L2 CEP128 CHD6 RALGAPA2 KTN1 ZNF148 APP SACK1H CTC-471F3.5 GNL1 PAFAH1B1
FZD1 LRP2 AFF1 BCL2 DPY19L2P1 VEGFA RAPGEF2 SNX1 AFAP1L2 C2CD5 AP2B1 STRBP BICRAL ALMS1 TES ST6GALNAC2 FYCO1 ZHX1 CHD8 FMC1-LUC7L2 PAK1 VEZF1 ADAR DTNB RIPK4
XBP1 UBXN10 RBAK MBTPS1 HECTD1 FAM199X ZNF772 ZNF204P TMEM178B PTPRM OLFML2A CCNI TATDN2 RNF146 EIF3D CSRP1 COPG1 ODAD4 NIPAL3 CTAGE8 PATJ EPCAM ATP13A4 FCF1P2 TJP2
CCHCR1 PTPRF SLIT3 ZBTB42 CGNL1 TOB2 VN1R85P PIGK MAP3K4 TNRC18 LARP1 HABP4 EFR3A RBBP9 RPS6KA1 DOCK3 EIF4B CLPTM1L C16orf89 FAM184A TEX261 FSCN1P1 DYNC1H1 CNOT1 AP1M2

Transcription factor: ZNF214 (zinc finger protein 214)
